Organism: Homo sapiens
Source: Enrichr library ARCHS4 Kinases Coexp
Set type: genes whose expression correlates most with the named gene across public RNA-seq samples
Resource: http://amp.pharm.mssm.edu/archs4

Genes (299):
SDC3, TPM4, LRP1, TNFRSF11B, BNC2, TBX3, GALNT5, IRS1, QSOX1, TWIST1, PODN, TGFB1I1, PCDHGC3, ABL1, HEG1, OSMR, PTPRG, ITGB1, KANK2, AC090094.1, LAMB1, SCARB2, SH3BP4, ADAMTS12, SNX33,
BDKRB2, FKBP10, MMP14, C7, IGFBP4, FKBP9, LAMC1, SPARC, OLIG1, RP11-447H19.3, PTPRM, LUZP2, DLC1, SCARA3, WIPI1, SPATA46, CAVIN1, FAM114A1, CHRM2, CRISPLD2, CTSK, EHD2, DKK3, LOXL1, PDE7B,
ZEB1, ADAMTS2, FBLN2, FN1, PRRX2, IGFBP5, CPXM2, ITPRIPL2, PCDHGB5, COL14A1, CPZ, RERGL, LTBP2, SPMIP2, CCDC80, TBX5, FRMD6, PKD2, ALDH1L2, MYL9, MFAP4, MEDAG, ADAMTSL1, RECK, GPX8,
LTBP1, PDE5A, COL1A2, RP11-231C18.3, PCDHGA2, CLDN11, NOTCH2, MRGPRF, SNAI2, GREM1, TLN2, ANTXR1, TRHDE, CEMIP, EFEMP2, GPC1, RAP2A, TCF12, COL5A1, POLHP1, WNT5A, HGF, THBS2, ACKR4, CD248,
MXRA7, MMP2, SVEP1, ISLR, TRAM2, FAM180A, PARVA, TIMP2, CALU, COL20A1, SNX18, EDNRA, H6PD, IL1R1, WNT2, BMP1, TMEM119, COL15A1, AMOTL2, B3GNT9, PRRX1, PLOD1, PAMR1, BACE1, EXT1,
LRRC32, CLIC4, GAS6, FBLN5, DDR2, PLPP3, SRPX, TMTC1, HDLBP, PTGIS, LAMB2, C1S, C1R, ZNF300P1, PCOLCE, CD109, NBL1, CTC-563A5.4, SH3PXD2A, PRELP, P3H3, OLIG2, ZCCHC24, ARHGEF17, CRTAP,
DOCK1, EMILIN1, RAB23, ITGBL1, TRIL, SSPN, SULF1, NDUFA9P1, LOXL2, NID1, FZD1, RPS6KA2, SLC12A2, ATP8B2, GNS, NDST1, TRIO, SASH1, PTK7, USP53, FERMT2, PCDHGA12, VASN, TNS2, COL6A2,
LIMA1, LAMA4, COL6A3, KIF26B, COL3A1, SYDE1, KDELR3, FNDC3A, CKAP4, ANGPTL2, HTRA1, CTHRC1, PALM2AKAP2, SLC35F1, PXDN, SLC2A10, IRAG1, ADAM9, AC092835.2, SCARF2, PDGFRB, TEAD1, P3H1, FAT4, DCHS1,
SSC5D, TWIST2, TANC1, TGFBR2, PHLDB1, ADAM33, SEC24D, TMEM100, SH3D19, LAMA2, NFATC4, CDH11, FNDC3B, DPP4, CLMP, MARVELD1, PTX3, GNG12, COL6A1, AFAP1, JCAD, DSEL, WBP1L, SH3PXD2B, REV3L,
CYBRD1, SERPINH1, ADAMTS1, ZMAT3, CALD1, VEGFC, COL5A2, FOXF1, TGFBR3, COL16A1, CCN4, LGALS1, MRC2, SLIT3, DCN, FAT1, SEMA5A, MME, SGCD, SLITRK2, ADGRA2, LPAR1, LOX, USP40, RASSF8,
ATP2B4, SEPTIN11, BGN, COPZ2, MYOF, TNXB, RP3-525L6.2, SEPTIN2, ADAMTS9, EVC, SIX4, FBN1, CREB3L1, MXRA5, TWSG1, TCF21, MYLK, FGF7, CSPG5, VCAN, NRP1, RCN3, OSR1, MXRA8, KCNJ10,
TNC, FSTL1, PCDH18, CETP, MOXD1, COL1A1, GAS1, DST, AEBP1, SPRED1, IL6ST, CTIF, COL12A1, OSR2, BMPR2, ZHX3, ADAMTS15, NID2, DNAJC13, ZNF704, KIRREL1, LAYN, SNED1, DAB2

Gene list: PDGFRA human kinase ARCHS4 coexpression
